# hydroxymethylbilane

Organism: Homo sapiens
Source: DSigDB
Evidence: ChEMBL activity

Targets (1):
- UROS (uroporphyrinogen III synthase)
